Organism: Homo sapiens
Source: Alliance of Genome Resources disease annotations
Evidence codes: IAGP association of genotype and phenotype; IEA electronic annotation; IEP expression pattern

Associated genes (27):
- NGF (nerve growth factor): implicated via orthology, IEA based on Ngf (Rno)
- PAPPA (pappalysin 1): marker, IEP PMID:18552658
- MIR155 (microRNA 155): marker, IEP PMID:27227700
- GDNF (glial cell derived neurotrophic factor): marker, IEP PMID:37888810
- BDNF (brain derived neurotrophic factor): marker, IEP PMID:37888810
- GSK3B (glycogen synthase kinase 3 beta): marker, IEP PMID:29393545
- BECN1 (beclin 1): marker via orthology, IEA based on Becn1 (Rno)
- ATG7 (autophagy related 7): implicated via orthology, IEA based on Atg7 (Rno)
- COL2A1 (collagen type II alpha 1 chain): marker via orthology, IEA based on Col2a1 (Rno)
- NGFR (nerve growth factor receptor): implicated via orthology, IEA based on Ngfr (Rno)
- HIF1A (hypoxia inducible factor 1 subunit alpha): marker via orthology, IEA based on Hif1a (Rno)
- ADAMTS5 (ADAM metallopeptidase with thrombospondin type 1 motif 5): marker via orthology, IEA based on Adamts5 (Rno)
- POSTN (periostin): marker via orthology, IEA based on Postn (Rno) | marker, IEP PMID:23453657
- MMP1 (matrix metallopeptidase 1): implicated via orthology, IEA based on Mmp1 (Rno)
- MAP1LC3A (microtubule associated protein 1 light chain 3 alpha): marker via orthology, IEA based on Map1lc3a (Rno)
- CCR2 (C-C motif chemokine receptor 2): marker via orthology, IEA based on Ccr2 (Rno)
- FOS (Fos proto-oncogene, AP-1 transcription factor subunit): marker via orthology, IEA based on Fos (Rno)
- TIMP1 (TIMP metallopeptidase inhibitor 1): implicated via orthology, IEA based on Timp1 (Rno)
- MMP13 (matrix metallopeptidase 13): marker via orthology, IEA based on Mmp13 (Rno)
- ADAMTS4 (ADAM metallopeptidase with thrombospondin type 1 motif 4): marker via orthology, IEA based on Adamts4 (Rno)
- ASPN (asporin): implicated, IAGP PMID:18304494; IAGP | marker, IEP PMID:19327154
- COL10A1 (collagen type X alpha 1 chain): marker via orthology, IEA based on Col10a1 (Rno)
- ELAVL1 (ELAV like RNA binding protein 1): marker via orthology, IEA based on Elavl1 (Rno) | marker, IEP PMID:33372336
- COL1A1 (collagen type I alpha 1 chain): implicated, IAGP PMID:19180518; IAGP PMID:15994869
- MMP3 (matrix metallopeptidase 3): marker via orthology, IEA based on Mmp3 (Rno)
- ACAN (aggrecan): implicated via orthology, IEA based on Acan (Rno)
- CRK (CRK proto-oncogene, adaptor protein): marker via orthology, IEA based on Crk (Rno)

Associated genes: implicated, IAGP (4):
CILP, COL11A1, COL9A3, THBS2

Shown not to apply (1):
- COL1A1 : not implicated, IAGP PMID:18694864

Disease: degenerative disc disease
A bone deterioration disease that has material basis in gradual dehydration and tears located in intervertebral disc.
Identifier: DOID:90
Synonyms: degenerative intervertebral disc; degenerative intervertebral disk; Disc Degeneration; Disc Degradation; Disk Degeneration; Disk Degradation
Parent terms: is a bone deterioration disease
